Disease: molluscum contagiosum
Species: Drosophila melanogaster
Database: Alliance of Genome Resources disease annotations
Description: A viral infectious disease that results in infection located in skin, has material basis in Molluscum contagiosum virus (Molluscipoxvirus molluscum), which is transmitted by contact with the skin, and transmitted by fomites. The infection has symptom lesions which are flesh-colored with a pit in the center.
Identifier: DOID:8867
Parent terms: is a milker's nodule; is a Viral Skin Diseases
Evidence codes: IEA electronic annotation

Associated genes (3):
- Tehao (tehao): marker via orthology, IEA based on TLR2 (Hsa)
- Tl (Toll): marker via orthology, IEA based on TLR2 (Hsa)
- Toll-9 (Toll-9): marker via orthology, IEA based on TLR2 (Hsa)
